Organism: Homo sapiens
Source: Harmonizome
Proteins participating in complexes by manual literature curation

HSF1-HSF2 complex: HSF1, HSF2
ESR1-CDK7-CCNH-MNAT1-MTA1-HDAC2 complex: CCNH, CDK7, ESR1, HDAC2, MNAT1, MTA1
ESR1-RELA-BCL3-NCOA3 complex: BCL3, ESR1, NCOA3, RELA
Foxo4-Srf-Myocd complex: FOXO4, MYOCD, SRF
ELK1-SRF-ELK4 complex: ELK1, ELK4, SRF
ELK1-SRF-ELK3 complex: ELK1, ELK3, SRF
BRCA1-BACH1 complex: BRCA1, BRIP1
Ternary complex (GATA4, SRF, MYOCD): GATA4, MYOCD, SRF
CAV1-VDAC1-ESR1 complex: CAV1, ESR1, VDAC1
Srf-myogenin-E12 complex: MYOG, SRF, TCF3
  A transcription factor complex that contains the serum response factor (SRF) and the basic helix-loop-helix proteins myogenin and E12, and is involved in activating transcription of muscle-specific genes. (Gene Ontology, GO_0070514)
HTR1A homodimer complex: HTR1A
ATM homodimer complex: ATM
MTNR1A homodimer complex: MTNR1A
Prnp homodimer complex: PRNP
AIRE homodimer complex: AIRE
PEX14 homodimer complex: PEX14
Myod1 homodimer complex: MYOD1
Delta1 homodimer complex: DLL1
  A protein complex that consists of homodimer of the Notch ligand Delta1. (Gene Ontology, GO_0070763)
TLE2 homodimer complex: TLE2
IL2-IL2RA-IL2RB complex: IL2, IL2RA, IL2RB
BCL10 oligomer complex: BCL10
IL6ST-PRKCD-STAT3 complex: IL6ST, PRKCD, STAT3
Mss4-Itga3 complex: ITGA3, RABIF
Isl1-Jak1-Stat3 complex: ISL1, JAK1, STAT3
Car-Jam3 complex: CXADR, JAM3
STAT3-NLK-MAP3K7 complex: MAP3K7, NLK, STAT3
TLE-Histone H3 complex: H3C1, TLE2, TLE3
BCL10-MALT1 complex: BCL10, MALT1
Stat3-Crebbp complex: CREBBP, STAT3
FYB-CARMA1-BCL-10-MALT1 complex: BCL10, CARD11, FYB1, MALT1

Collection: CORUM Protein Complexes
